Organism: Mus musculus
Source: Enrichr library MGI Mammalian Phenotype Level 4 2024
Set type: genes associated with a phenotype
Resource: http://www.informatics.jax.org/

Genes (10):
Entpd2, Ffar1, Ffar4, Gnat3, Plcb2, Scn7a, Tas1r3, Trpa1, Trpm5, Trpv1

Gene list: Abnormal Taste Sensitivity MP:0001986
